# Carney Triad

Organism: Homo sapiens
Source: Enrichr library DisGeNET
Set type: genes associated with a disease
Resource: https://www.disgenet.org

Genes (10):
- CMAS (cytidine monophosphate N-acetylneuraminic acid synthetase)
- EPAS1 (endothelial PAS domain protein 1)
- KIT (KIT proto-oncogene, receptor tyrosine kinase)
- PDGFRA (platelet derived growth factor receptor alpha)
- SARDH (sarcosine dehydrogenase)
- SDHA (succinate dehydrogenase complex flavoprotein subunit A)
- SDHB (succinate dehydrogenase complex iron sulfur subunit B)
- SDHC (succinate dehydrogenase complex subunit C)
- SDHD (succinate dehydrogenase complex subunit D)
- SDS (serine dehydratase)
